Organism: Canis lupus familiaris
Source: Gene Ontology annotations
Aspect: biological process
Evidence codes: IEA electronic annotation

Genes annotated directly (1):
- CCR2 (C-C motif chemokine receptor 2): involved in, IEA

GO term: positive regulation of immune complex clearance by monocytes and macrophages
Any process that increases the rate, frequency, or extent of the process of immune complex clearance by monocytes or macrophages.
Identifier: GO:0090265
Parent terms: is a positive regulation of immune effector process; is a regulation of immune complex clearance by monocytes and macrophages
Regulates: positively regulates immune complex clearance by monocytes and macrophages
